# Right 6mm cylindrical power 5117 raw

Organism: Homo sapiens
Source: Enrichr library UK Biobank GWAS v1
Set type: genes mapped to variants associated with a trait
Resource: https://www.ukbiobank.ac.uk/tag/gwas/

Genes (42):
GPR137C RAB21 HECTD1 BCAP31 LINC02872 FBLN2 DDX3X NBEA MS4A4A ICOS DDHD1 MVB12B GNPDA1 NPLOC4 IL1RAPL1 MICAL3 CPN2 SEL1L AR SP3 TAC1 DCDC2C ME2 PDE11A HNF4G
KIF20B RNF220 CDIN1 ASCC2 ZNF473 KCTD16 FTMT HERC2 LRP1B SLC30A10 NIBAN1 NPVF ENG KCTD8 NIPAL2 PRR16 HMGXB3
